# erythema multiforme

Organism: Rattus norvegicus
Source: Alliance of Genome Resources disease annotations
Evidence codes: IEA electronic annotation

A skin disease that is a type of allergic reaction located in skin, which occurs in response to medications, infections, or illness.

Associated genes (6):
- Cd40 (CD40 molecule): marker via orthology, IEA based on CD40 (Hsa)
- Cd40lg (CD40 ligand): marker via orthology, IEA based on CD40LG (Hsa)
- Cd8a (CD8 subunit alpha): marker via orthology, IEA based on CD8A (Hsa)
- RT1-B (RT1 class II, locus B): implicated via orthology, IEA based on HLA-DQB1 (Hsa)
- RT1-Bb (RT1 class II, locus Bb): implicated via orthology, IEA based on HLA-DQB1 (Hsa)
- Vegfa (vascular endothelial growth factor A): marker via orthology, IEA based on VEGFA (Hsa)

Further genes annotated to more specific terms (16):
Clu, Gstm1, Gstm2, H2-m10.6l, Nfkbiz, RT1-A1, RT1-A2, RT1-CE1, RT1-CE11, RT1-CE14, RT1-CE16, RT1-CE2, RT1-M10-ps4, RT1-M2, RT1-S3, Tnf

Identifier: DOID:0050185
Parent terms: is a allergic disease; is a vesiculobullous skin disease; is a Erythema
Child terms with annotated genes: Stevens-Johnson syndrome (18)
